GO term: serine-type peptidase activity
Species: Bos taurus
Database: Gene Ontology annotations
Description: Catalysis of the hydrolysis of peptide bonds in a polypeptide chain by a catalytic mechanism that involves a catalytic triad consisting of a serine nucleophile that is activated by a proton relay involving an acidic residue (e.g. aspartate or glutamate) and a basic residue (usually histidine).
Identifier: GO:0008236
Parent terms: is a peptidase activity; is a serine hydrolase activity
Child terms with annotated genes: serine-type endopeptidase activity (170); serine-type exopeptidase activity (10)
Aspect: molecular function
Evidence codes: IBA biological aspect of ancestor; IEA electronic annotation; ISS sequence or structural similarity

Genes annotated directly (1):
- RELN (reelin): enables, IEA; ISS

Genes annotated directly: enables, IBA (24):
F11, TMPRSS11BNL, TMPRSS7, LOC112443497, TMPRSS12, PRSS27, TMPRSS15, TMPRSS11G, TMPRSS11A, PRSS44, TMPRSS11C, TMPRSS11D, TMPRSS3, LOC112447768, TPSB2, PRSS50, TMPRSS4, TMPRSS9, TMPRSS11F, PRSS48, KLKB1, TMPRSS6, LOC788394, PRSS55

Genes annotated directly: enables, IEA (30):
TPP1, DPP9, PRSS33, IMMP2L, DPP4, PREP, KLK12, DPP6, PRSS12, PCSK6, RBP3, DPP10, CTRB2, PCSK5, MBTPS1, FAP, PRTN3, IMMP1L, PCSK7, PCSK2, PREPL, HTRA3, FURIN, ELANE, PCSK1,
GZMM, APEH, DPP8, TPP2, PCSK4

Genes annotated directly: enables, IBA; IEA (4):
FAM111B, OVCH1, ST14, TMPRSS11E

Further genes annotated to more specific terms (125):
- PROZ (protein Z, vitamin K dependent plasma glycoprotein)
- KLK7 (kallikrein related peptidase 7)
- PRSS1 (cationic trypsin)
- CLPP (caseinolytic mitochondrial matrix peptidase proteolytic subunit)
- HGFAC (HGF activator)
- LOC509956 (cathepsin G)
- RHBDF1 (rhomboid 5 homolog 1)
- HP (haptoglobin)
- LOC786126 (duodenase-1)
- A0AAA9SLW0
- TMPRSS13 (transmembrane serine protease 13)
- PRSS57 (serine protease 57)
- PRSS8 (serine protease 8)
- HTRA1 (HtrA serine peptidase 1)
- SEC11C (SEC11 homolog C, signal peptidase complex subunit)
- CTSA (cathepsin A)
- F7 (coagulation factor VII)
- PRSS41 (serine protease 41)
- OVCH2 (ovochymase 2)
- CTSH (cathepsin H)
- PLAU (plasminogen activator, urokinase)
- GZMB
- KLK9 (kallikrein related peptidase 9)
- PRSS53 (serine protease 53)
- LTF (lactotransferrin)
- LONP2 (lon peptidase 2, peroxisomal)
- KLK8 (kallikrein related peptidase 8)
- KLK4 (kallikrein related peptidase 4)
- RHBDD1 (rhomboid domain containing 1)
- RHBDD2 (rhomboid domain containing 2)
- RHBDL3 (rhomboid like 3)
- PRSS16 (serine protease 16)
- KLK15 (kallikrein related peptidase 15)
- LOC505658 (cathepsin G)
- PRSS61 (serine protease 61)
- LOC527795 (protease, serine, 47-like)
- RHBDL1 (rhomboid like 1)
- PROC (protein C, inactivator of coagulation factors Va and VIIIa)
- MASP1 (MBL associated serine protease 1)
- CTRB1 (chymotrypsinogen B1)
- LOC100125946 (uncharacterized LOC100125946)
- F1MSR1
- Q29463
- PRSS59 (serine protease 59)
- PRSS54 (serine protease 54)
- KLK1 (kallikrein 1)
- LOC786948 (tryptase-2-like)
- A0A3Q1MEU3
- C1RL (complement C1r subcomponent like)
- PRRG1 (proline rich and Gla domain 1)
- CELA1 (chymotrypsin like elastase 1)
- CPVL (carboxypeptidase vitellogenic like)
- TMPRSS5 (transmembrane serine protease 5)
- KLK5 (kallikrein related peptidase 5)
- SCPEP1 (serine carboxypeptidase 1)
- CORIN (corin, serine peptidase)
- CELA2 (chymotrypsin like elastase 2)
- A0A1R3UGP4
- P05805
- RHBDD3 (rhomboid domain containing 3)
- PRSS23 (serine protease 23)
- CELA3 (chymotrypsin like elastase 3)
- GZMK (granzyme K)
- PRSS56 (serine protease 56)
- PRRG4 (proline rich and Gla domain 4)
- PAMR1 (peptidase domain containing associated with muscle regeneration 1)
- CTRC (chymotrypsin C)
- CFD (complement factor D)
- HABP2 (hyaluronan binding protein 2)
- CFI (complement factor I)
- LOC529047
- GZMA (granzyme A)
- RHBDL2 (rhomboid like 2)
- PRSS46 (serine protease 46)
- F12 (coagulation factor XII)
- EML3 (EMAP like 3)
- C2 (complement C2)
- LOC508858 (duodenase-1)
- P00767
- LOC101902149 (uncharacterized LOC101902149)
- C1S (complement C1s)
- KLK10 (kallikrein related peptidase 10)
- P00766
- HTRA2 (HtrA serine peptidase 2)
- PRSS58 (serine protease 58)
- PRSS45 (serine protease 45)
- E1B9E7
- CMA1B (chymase 1B)
- PRSS2 (serine protease 2)
- PARL (presenilin associated rhomboid like)
- A0ABI0NQP1
- MASP2 (MBL associated serine protease 2)
- MMP8 (matrix metallopeptidase 8)
- KLK6 (kallikrein related peptidase 6)
- PLAT (plasminogen activator, tissue type)
- LOC505326 (mast cell protease 1A)
- HPN (hepsin)
- ACR (acrosin)
- PRCP (prolylcarboxypeptidase)
- KLK13 (kallikrein related peptidase 13)
- AZU1 (azurocidin 1)
- F9 (coagulation factor IX)
- ACE (angiotensin I converting enzyme)
- PRSS42 (serine protease 42)
- PLG (plasminogen)
- KLK14 (kallikrein related peptidase 14)
- PRSS21 (serine protease 21)
- PRSS38 (serine protease 38)
- TYSND1 (trypsin like peroxisomal matrix peptidase 1)
- C1R (complement C1r)
- F2 (coagulation factor II, thrombin)
- CMA1A (chymase 1A)
- GZMO (granyme O)
- LOC617313 (granzyme H)
- LONP1 (lon peptidase 1, mitochondrial)
- DPP7 (dipeptidyl peptidase 7)
- SEC11A (SEC11 homolog A, signal peptidase complex subunit)
- CFB (complement factor B)
- HTRA4 (HtrA serine peptidase 4)
- TMPRSS2 (transmembrane serine protease 2)
- F10 (coagulation factor X)
- PRSS36 (serine protease 36)
- MST1 (macrophage stimulating 1)
- CTRA (chymotrypsin A)
- PRSS22 (serine protease 22)
